Organism: Homo sapiens
Source: ChEA3 tissue library, lung
Content: genes co-expressed with the factor in samples of this tissue

Co-expressed genes (300):
CA12, SLC17A3, FGL1, ALDH3A1, CST1, HHIPL2, CLDN2, RP11-959F10.6, FXYD2, PIP, OR51E1, CST2, SYT13, SLC17A1, CYP24A1, CST4, SERPINA6, HAO1, TM4SF4, PCDH10, PRODH2, SERPINB11, GLP2R, GPRC6A, IGFBP1,
ANXA13, PAQR5, IZUMO1R, UGT1A2P, LHX8, THSD4, SMOC1, NPY4R, F2, KCNJ16, RP11-12D5.3, FA2H, RP11-1223D19.5, PDLIM5, RP11-54D18.2, GABRB3, CXCL5, DUSP8P1, BCO1, CYP1D1P, GPR45, DUX4L9, MED15P6, DPPA5, RP11-290L1.6,
OR52E3P, LLNLF-136C3.1, SLC25A6P1, REXO1L8P, GSTA10P, RP1-142F18.2, DUSP8P2, OR4G11P, PROP1, NF1P7, U40455.1, RP11-191L9.5, VN1R87P, AC008694.3, ANKRD20A9P, TNRC18P3, AC019178.3, FGB, ACTR3BP6, PCDH8P1, SDR42E1P2, RP5-837O21.2, THAP12P6, FAM131B, AKR1B10,
TMEM252, UCP3, TGM6, CSGALNACT1, NPY4R2, RP11-417L14.1, AKR1C4, GCNT3, MUC5AC, SLC22A7, SEMA4G, RLIMP2, GGT1, PURG, NLRP4, SH2D7, RP11-333A23.2, PRYP1, PRAMEF33, CCDC179, ARSL, PLEKHG7, B4GALT4, MEIOSIN, GARIN1B,
IL18, SPATA31D1, POU4F2, RIMKLB, EEF1DP5, POU3F3, SDSL, GAPDHP52, RS1, FGA, PRYP3, SLC23A2, NOXRED1, AP000936.1, AC026369.1, AKR1C3, SPDYE7P, TUBAL3, RP4-791K14.2, HAO2, OR2T5, GPX2, LBP, ANXA4, GABRA1,
RPL23AP35, ENPP7, TRAF6P1, OR7E37P, HAVCR1, APOH, SRC, RP11-159K7.1, NPY5R, CDH17, RFX6, EDAR, SLC51B, AC060834.2, CRTAP, AFF2, PGD, KCNS2, CEACAM7, ITIH2, ADCY5, ARL1, AR, C5, AMIGO2,
ABTB3, SNX18P12, LHFPL3, CH17-296N19.1, NAA11, MTND4P20, GUCY2EP, DNAJC12, TBX18, PHB1P9, MTCO1P24, R3HDM2P2, DOK4, RP11-407N17.3, TRDN, EPHA6, SLCO1B3, HNF1B, PKDCC, DNAJC22, IGSF11, FCGBP, TM4SF20, GLCE, RHPN2,
WDR72, IQSEC2, GDF5-AS1, CNNM1, PON2, VSX1, OFD1P1Y, TMEM92, RBBP8P1, FBXO17, HGD, MAP2K6, MYO1E, STRA6, RP11-350E12.5, RP5-991C6.2, TIMP4, RP11-356M20.1, SLC23A1, MCU, HNF1A, ITGB4, SNX18P13, SLC16A4, CYB5B,
AC026271.5, GOLT1B, FOXI2, INSL4, RP11-761N21.2, PDE1C, ANKRD34A, RP11-757O6.6, PLAU, ACBD4, PDE3A, SYT3, MDGA2, PMEL, TMEM164, KIF12, ATP5F1AP8, CD99L2, RP11-496I2.5, F13B, ARHGAP26, RP11-146E13.5, CNTN1, RP11-740N7.4, TNFRSF1A,
TKT, UPP2, AQR, METTL27, AC004754.3, RP11-697E2.6, STK32B, TMED3, PON3, SLC16A5, PECR, EXOC3L4, ACBD5, PFN4, ABCC3, MID1, LGR4, RP11-357E16.1, DUSP5, MEIG1, GABRA5, CPLX2, AC096664.1, NQO1, DPEP3,
STAR, RAB26, UNC5D, HS3ST4, OR51C1, MYO16, TSKU, LPGAT1, ZNF48, CHRD, ERMP1, CCPG1, PYGB, G6PD, SETP22, RAP1GAP, ABHD17C, UGDH, DUSP4, DCLK1, FRG1CP, PNMA8A, LTBR, TRABD2B, IFNL3P1,
FADS1, SEC11A, CIB4, ERLEC1, NTNG2, UGT1A3, TGM2, AKR1B1, CCKBR, DUX4, GDF7, SRP68P1, CDC42P6, MTND5P11, AKR1B15, PLCD3, KRT18, C2orf72, RP11-15K19.2, PRKAG1, IGFBP4, RUSC2, GRAMD1A, GS1-309P15.4, EPS8L3

Transcription factor: NR1H4 (nuclear receptor subfamily 1 group H member 4)
